Organism: Mus musculus
Source: Alliance of Genome Resources curated wild-type expression
Aspect: anatomical structure

Genes expressed here (3):
- Penk (preproenkephalin): (TS23, RNA in situ) PMID:31638440
- Tfap2b (transcription factor AP-2 beta): (TS23, RNA in situ) PMID:31638440
- Tlr7 (toll-like receptor 7): (TS28, immunohistochemistry) PMID:40521682

Structure: bulbar conjunctiva
Identifier: EMAPA:36963
Parent terms: part of conjunctival sac
